B-Cell Receptor -> NF-kB Signaling
Homo sapiens, Enrichr library Elsevier Pathway Collection

Set type: genes taking part in a curated pathway
Resource: http://www.transgene.ru/disease-pathways/

Genes (19):
BCL10, BTK, CARD11, CD19, CD22, CD40, CD40LG, CD79A, CD79B, ITPR1, LILRB3, LYN, MALT1, MAP3K7, NFKBIA, PLCG2, PTPN6, SYK, TRAF6
